GO term: signaling receptor binding
Species: Caenorhabditis elegans
Database: Gene Ontology annotations
Description: Binding to one or more specific sites on a receptor molecule, a macromolecule that undergoes combination with a hormone, neurotransmitter, drug or intracellular messenger to initiate a change in cell function.
Identifier: GO:0005102
Parent terms: is a protein binding
Child terms with annotated genes: G protein-coupled receptor binding (34); Notch binding (27); patched binding (1); scavenger receptor binding (2); cytokine receptor binding (3); insulin receptor binding (3); insulin-like growth factor receptor binding (2); integrin binding (5); semaphorin receptor binding (3); receptor tyrosine kinase binding (10); acetylcholine receptor binding (1); receptor serine/threonine kinase binding (1); glutamate receptor binding (3); neurexin family protein binding (1); MHC protein binding (2); ephrin receptor binding (4); Roundabout binding (1); GABA receptor binding (2); lipoprotein particle receptor binding (1); growth factor receptor binding (4); neuroligin family protein binding (2)
Aspect: molecular function
Evidence codes: IBA biological aspect of ancestor; IDA direct assay; IEA electronic annotation; IPI physical interaction; ISS sequence or structural similarity

Genes annotated directly (18):
- bra-1 (MYND-type domain-containing protein): enables, IDA PMID:11353865
- cni-1 (Protein cornichon homolog 1): enables, IPI with glr-1 PMID:24094107
- ebax-1 (SWIM-type domain-containing protein): enables, IPI with sax-3 PMID:24012004
- gon-14 (HAT C-terminal dimerization domain-containing protein): enables, IPI with itr-1 PMID:15133127; IBA
- grd-2 (Ground-like domain-containing protein): enables, ISS PMID:10523520
- grd-3 (Ground-like domain-containing protein): enables, ISS PMID:10523520
- grd-5 (Ground-like domain-containing protein): enables, ISS PMID:10523520
- grd-7 (Ground-like domain-containing protein): enables, ISS PMID:10523520
- her-1 (Protein her-1): enables, IDA (has input tra-2) PMID:15289613; IBA
- kpc-1 (Furin-like protease kpc-1): enables, IPI with dma-1 PMID:26974341
- lin-7 (Protein lin-7 homolog): enables, IDA PMID:8612272
- madd-2 (E3 ubiquitin-protein ligase TRIM9): enables, IPI with unc-40 PMID:20627077; IPI with unc-40 PMID:20627078
- madd-4 (Protein madd-4): enables, IPI with unc-40 PMID:25122090; IPI with eva-1 PMID:25122090
- slt-1 (Slit homolog 1 protein): enables, IPI with sax-3 PMID:17901337; IPI with eva-1 PMID:17901337; IEA; ISS PMID:11604136
- spe-9 (Sperm transmembrane protein 9): enables, ISS PMID:9546393
- unc-129 (BMP-like protein unc-129): enables, IPI with unc-5 PMID:19169249
- unc-6 (Netrin unc-6): enables, ISS PMID:8861903
- wrt-5 (Warthog protein 5): enables, ISS PMID:10523520

Genes annotated directly: enables, IEA (9):
- egl-20 (Protein Wnt)
- cwn-1 (Protein Wnt-1)
- gba-2 (Putative glucosylceramidase 2)
- gba-3 (Putative glucosylceramidase 3)
- mom-2 (Protein mom-2)
- gba-1 (Putative glucosylceramidase 1)
- lin-44 (Abnormal cell lineage protein 44)
- gba-4 (Putative glucosylceramidase 4)
- cwn-2 (Protein Wnt-2)

Genes annotated directly: enables, IBA (41):
bug-1, C01F1.6, C17G10.13, C25A8.5, C35E7.10, C55C3.4, ddr-1, ets-6, F19F10.11, F22B3.8, F23C8.7, F26E4.5, F57B9.8, F59A3.8, frk-1, ivph-3, K09B11.5, kin-14, kin-21, kin-26, kin-5, lin-15B, lin-2, M176.9, pat-4,
R11E3.1, spe-8, src-1, src-2, T06C10.3, T21G5.1, T25B9.4, T25B9.5, ten-1, W01B6.5, Y32B12B.4, Y47G6A.5, Y52D5A.2, Y69E1A.3, ZK622.1, ZK662.5

Shown not to apply (1):
- nipi-4 (Protein nipi-4): enables, IBA

Further genes annotated to more specific terms (98):
marc-5, flp-18, lgg-1, let-756, osm-11, nlp-40, smp-1, kola-2, gpa-12, mig-5, dsl-2, ins-35, ttr-52, lury-1, F29A7.4, osm-7, eat-20, nlp-29, nrx-1, bbs-1, dsh-1, lag-2, gap-3, ptc-1, nfm-1,
dsh-2, vpr-1, bam-2, sel-8, nck-1, alx-1, tsp-17, flp-9, frm-3, flp-22, ins-6, C02B10.3, sem-5, nlp-12, T25F10.3, flp-21, nlg-1, ced-6, dsl-5, shn-1, dsl-1, C15C8.4, sli-1, capa-1, flp-13,
gpa-3, lin-12, rpy-1, unc-112, F55H12.3, shc-1, flp-1, odr-3, gly-11, usp-46, dos-3, daf-28, rhgf-1, efn-4, marc-4, smp-2, pvf-1, flp-7, mlk-1, efn-3, mab-20, dsl-7, Y41D4B.6, grk-2, gpa-1,
ced-2, cam-1, dsl-4, magi-1, num-1, dos-1, apx-1, arg-1, rog-1, tln-1, gly-8, arr-1, sma-10, dsl-6, dsl-3, lag-1, flp-11, daf-7, ptc-3, efn-2, cpg-24, pat-3, dbl-1
